# Acne Vulgaris

Organism: Homo sapiens
Source: Harmonizome dataset CTD Gene-Disease Associations
Set type: disease
Association: gene-disease associations by manual literature curation
Measurement: association by literature curation

A chronic disorder of the pilosebaceous apparatus associated with an increase in sebum secretion. It is characterized by open comedones (blackheads), closed comedones (whiteheads), and pustular nodules. The cause is unknown, but heredity and age are predisposing factors. (Experimental Factor Ontology, EFO_0003894)

Genes (95):
- F7 (coagulation factor VII)
- VEGFA (vascular endothelial growth factor A)
- CYP3A4 (cytochrome P450 family 3 subfamily A member 4)
- PLAT (plasminogen activator, tissue type)
- PROS1 (protein S)
- CXCL8 (C-X-C motif chemokine ligand 8)
- SERPINC1 (serpin family C member 1)
- LHB (luteinizing hormone subunit beta)
- SERPINE1 (serpin family E member 1)
- CCL3 (C-C motif chemokine ligand 3)
- ABCB1 (ATP binding cassette subfamily B member 1)
- F2 (coagulation factor II, thrombin)
- MMP9 (matrix metallopeptidase 9)
- ALB (albumin)
- IL6 (interleukin 6)
- CCL2 (C-C motif chemokine ligand 2)
- FSHB (follicle stimulating hormone subunit beta)
- AR (androgen receptor)
- TNF (tumor necrosis factor)
- HSD11B2 (hydroxysteroid 11-beta dehydrogenase 2)
- IL1B (interleukin 1 beta)
- PLG (plasminogen)
- FGG (fibrinogen gamma chain)
- IGF1 (insulin like growth factor 1)
- TGFB1 (transforming growth factor beta 1)
- IGFBP3 (insulin like growth factor binding protein 3)
- GREB1 (growth regulating estrogen receptor binding 1)
- TAGLN (transgelin)
- CRABP2 (cellular retinoic acid binding protein 2)
- TFRC (transferrin receptor)
- VCAM1 (vascular cell adhesion molecule 1)
- S100A8 (S100 calcium binding protein A8)
- IL10 (interleukin 10)
- RARA (retinoic acid receptor alpha)
- GSTP1 (glutathione S-transferase pi 1)
- ACTA2 (actin alpha 2, smooth muscle)
- PTGDS (prostaglandin D2 synthase)
- FOS (Fos proto-oncogene, AP-1 transcription factor subunit)
- MMP13 (matrix metallopeptidase 13)
- RXRG (retinoid X receptor gamma)
- SOX9 (SRY-box transcription factor 9)
- MBNL1 (muscleblind like splicing regulator 1)
- TF (transferrin)
- RBP1 (retinol binding protein 1)
- BCL2 (BCL2 apoptosis regulator)
- MMP3 (matrix metallopeptidase 3)
- CASP3 (caspase 3)
- EGFR (epidermal growth factor receptor)
- DCN (decorin)
- PGR (progesterone receptor)
- ETFDH (electron transfer flavoprotein dehydrogenase)
- PTGS2 (prostaglandin-endoperoxide synthase 2)
- FGB (fibrinogen beta chain)
- CYP26C1 (cytochrome P450 family 26 subfamily C member 1)
- FGA (fibrinogen alpha chain)
- TP53 (tumor protein p53)
- HPGD (15-hydroxyprostaglandin dehydrogenase)
- CRP (C-reactive protein)
- CAT (catalase)
- SRGN (serglycin)
- MAPK3 (mitogen-activated protein kinase 3)
- MKI67 (marker of proliferation Ki-67)
- NR3C1 (nuclear receptor subfamily 3 group C member 1)
- MYC (MYC proto-oncogene, bHLH transcription factor)
- MAPK1 (mitogen-activated protein kinase 1)
- G6PD (glucose-6-phosphate dehydrogenase)
- IFITM1 (interferon induced transmembrane protein 1)
- MDK (midkine)
- S100A9 (S100 calcium binding protein A9)
- CYCS (cytochrome c, somatic)
- TGFBR2 (transforming growth factor beta receptor 2)
- GCLC (glutamate-cysteine ligase catalytic subunit)
- ODC1 (ornithine decarboxylase 1)
- SERPING1 (serpin family G member 1)
- RARG (retinoic acid receptor gamma)
- CYP26B1 (cytochrome P450 family 26 subfamily B member 1)
- IL2 (interleukin 2)
- MUC1 (mucin 1, cell surface associated)
- PRL (prolactin)
- AGT (angiotensinogen)
- ABCB11 (ATP binding cassette subfamily B member 11)
- PER1 (period circadian regulator 1)
- NOS3 (nitric oxide synthase 3)
- KPNA1 (karyopherin subunit alpha 1)
- PCK1 (phosphoenolpyruvate carboxykinase 1)
- IL4 (interleukin 4)
- MMP2 (matrix metallopeptidase 2)
- F10 (coagulation factor X)
- PROC (protein C, inactivator of coagulation factors Va and VIIIa)
- NKX2-1 (NK2 homeobox 1)
- LCN2 (lipocalin 2)
- HMGCS1 (3-hydroxy-3-methylglutaryl-CoA synthase 1)
- GSR (glutathione-disulfide reductase)
- CAV1 (caveolin 1)
- CCL5 (C-C motif chemokine ligand 5)

Link: http://ctdbase.org/detail.go?type=disease&acc=MESH:D000152
